# collateral sprouting in absence of injury

Organism: Homo sapiens
Source: miEAA, miRPathDB GO Biological process mature

microRNAs (1):
hsa-miR-583
